Organism: Homo sapiens
Source: Rat Genome Database disease ontology annotations
Evidence codes: EXP inferred from experiment; IAGP association of genotype and phenotype

Genes annotated directly (1):
- YY1AP1 (YY1 associated protein 1): EXP from CTD; IAGP from ClinVar; IAGP from OMIM; 2 more

Disease: Grange Syndrome
Identifier: DOID:9007978
Synonyms: Grange occlusive arterial syndrome; GRNG; progressive arterial occlusive disease with hypertension, heart defects, bone fragility, and brachysyndactyly; YY1AP1-RELATED CONDITION
Parent terms: is a brachydactyly; is a hypertension; is a syndactyly; is a congenital heart disease; is a syndrome; is a Arterial Occlusive Diseases
